# hsa-miR-148b

Organism: Homo sapiens
Source: Harmonizome dataset TargetScan Predicted Nonconserved microRNA Targets
Set type: microRNA
Association: target gene-microRNA associations predicted using nonconserved miRNA seed sequences
Measurement: association by computational motif search

Genes (257):
HOPX, KCTD16, MRGPRX3, BCCIP, CTSL, VPS37A, CELSR1, CNTNAP3B, MMP10, SCN9A, HPS5, KRT76, ATP4B, IL15, VSIG1, RPL36A, DLEU7, PSMC2, ABHD12, FERRY3, GLRX5, CRISP1, MCMDC2, MRPL37, TMEM170A,
CDK14, PPM1L, ZNF445, VMP1, MPL, A4GNT, LAMB2, TUBE1, TNFRSF6B, FXR1, TMEM187, UBA6, C2orf80, KIF14, PGRMC2, RPGRIP1L, ZNF689, SLC5A7, ADGRE1, ISM2, AGBL2, TAX1BP1, IKBIP, SNRPD1, STAP1,
CHCHD3, PKHD1, NUP133, ZNF544, LYSMD3, PAPSS2, TRIM59, ASB4, MIGA2, ZNF322P1, LZTFL1, KRTAP2-3, GLIPR1, SYNC, EMG1, IRX4, HAVCR2, ENTREP1, EPM2A, USP51, OTULINL, EXOC4, IL23R, RHD, CENPN,
BTAF1, HLA-C, CLEC4D, ANGPT2, ZNF594, VSIG10, CCKBR, KRT85, PTGER2, GUCY2C, SMIM21, SIRT4, NCLN, TNIP2, WDR59, IL33R, FBXL9P, ABI3, MRPL28, CLCN6, PDS5A, NUDT12, C8A, EMP1, PSMD9,
CLXN, SLC15A4, LIPI, UGT1A4, UGT1A5, UGT1A6, UGT1A7, UGT1A1, UGT1A3, LURAP1, UGT1A8, NXPE3, PSMD1, ABHD15, DUSP28, SF3A2, TBP, ANXA4, CDK1, GPR132, UGT1A10, HCFC2, TMEM44, STXBP1, COL10A1,
CFL2, UGT1A9, MAFF, SMIM18, RASA3, HLA-B, RUFY2, SYT6, DPH7, IKBKB, MAML3, AKAP11, NPY1R, PNPLA2, LINC02902, TTLL12, LALBA, XPNPEP2, TMEM97, ULBP1, BBS7, TIMM23, SYCE3, PLXNA4, CENPU,
ZNF223, ZNF614, CHUK, ETS1, L2HGDH, PKD2, ENOPH1, FAM234A, FSIP1, NFE2L3, AK4, EPB41L3, FZD6, S100A7A, KRTAP2-1, AP4E1, ZBTB1, PFAS, GPM6A, FBXO48, SLC67A2, SCAMP4, CNTNAP5, ACSL3, PABIR3,
KCNN3, CAST, PARPBP, CFAP97, TRPM5, ZC3H13, NMI, LIPG, TLCD5, GCH1, LDLR, MATN3, CEP85L, OPRM1, KAT7, CC2D2B, NME7, SLC24A3, AKTIP, LARP1B, LRPPRC, FAM149A, LUC7L, ALG13, TAC4,
KRTAP4-5, GABPB2, ZNF778, SLC7A2, SPON2, CPZ, AGO4, LDOC1, CLASP2, ANGEL2, PALS1, TCF4, MCM3AP, DPP4, XXYLT1, ZNF75A, GCA, MUCL3, ASPH, FRG2C, RBMS2, PRKG2, CHRFAM7A, TRIM45, DHX58,
RPS6KA5, USP33, WIPF3, PIGS, LCP2, OTC, CSNK1D, SLC26A4, GBP3, RAG1, SUMF1, ORMDL1, WDR19, RAB39B, METTL13, SGMS1, ERBIN, NR1I2, ENDOD1, ATP5MJ, NAP1L1, PRR15, KIAA0586, RBFA, GNPNAT1,
SRA1, UBR2, TMEM50B, EPG5, STAU1, ZDHHC6, GOLT1A

Link: http://www.targetscan.org/cgi-bin/targetscan/vert_70/targetscan.cgi?mirg=hsa-miR-148b
